Organism: Rattus norvegicus
Source: miEAA, miRTarBase mature

microRNAs (3):
- rno-miR-132-3p
- rno-miR-212-3p
- rno-miR-335

microRNA set: Rasa1
